carbohydrate metabolic disorder
Homo sapiens, Harmonizome dataset DISEASES Text-mining Gene-Disease Association Evidence Scores

An inherited metabolic disorder that affect the catabolism and anabolism of carbohydrates. (Human Disease Ontology, DOID_2978)

Set type: disease
Association: gene-disease associations from automated text-mining of biomedical literature
Measurement: association by text-mining

Genes (637):
GALT, GAA, G6PC1, LCT, MCOLN1, PYGM, BTD, AGXT, G6PD, GALK1, SLC37A4, PMM2, PYGL, PYGB, HLCS, GALE, GNPTAB, AGL, GBE1, PHKA2, PFKM, GNPTG, ALG6, ABCC8, GCG,
GRHPR, INS, LGALS1, AMPD1, MPI, HAO2, HAO1, SLC26A1, KCNJ11, PHKB, PDHA1, TF, PHKG2, PHKA1, PMM1, MCOLN3, AKR1B1, SLC26A6, MCOLN2, GLUD1, PC, SLC35C1, GLB1, SST, MPDU1,
GYG1, PGAM2, MGAT2, HOGA1, GPI, LAMP2, ALG3, COG7, GYS1, PRKAG2, DECR1, SLC37A2, PAPSS1, NEU3, FBP1, GCK, M6PR, PPY, SLC37A3, SLC2A2, BPGM, GANAB, DPAGT1, SLC37A1, UGP2,
HADH, PGAM1, TMEM165, GYS2, PHKG1, GAST, SLC13A1, ALPG, ALPP, ALPL, PDHX, GSR, G6PC3, CEP104, PKLR, ALG12, CAT, GANC, SLC35A1, DPM1, HP, HPR, SLC25A13, HNF1A, MGAM,
PKM, DNASE1L1, PRODH, ALG1, MAN1B1, PGM1, SPP1, ACP3, KCNJ12, ARSH, IMPA1, COG5, SLC26A10P, CPT2, ALG5, ALB, COG1, ENGASE, HEXA, ARSA, SRD5A3, DNAH8, PGK1, MOGS, PRKAG3,
GUSB, CTSD, COG8, UGT3A2, PTH, MEN1, GPX5, SOD2, GPX4, SI, GGT1, INSC, GPX1, SC5D, AMBP, XG, TREH, CDC37L1, UGT2A1, GDF9, PFKP, ARHGEF18, B4GALT6, HK1, UGT2A3,
UGT3A1, ITIH4, ALG11, PPA1, RUBCN, ALG8, B3GLCT, CLCN5, IMMT, TMEM163, ABCC12, NRK, HADHA, NAGPA, RBCK1, NUS1, APRT, FUCA2, FBP2, PIK3C2A, DGUOK, UGT1A1, INSR, UGT2B28, GPRIN2,
IDS, NR0B1, MCM6, MMD, EDA, SLC17A5, HNF4A, ACP1, NGLY1, OTC, HIBCH, H1-5, EPM2A, PGAP2, HBA2, SERPINA7, SLC16A1, HBA1, PDHB, SSR4, ASS1, GALP, GALK2, IGF1, SORD,
ARHGEF12, DOLK, SOS2, CCDC40, ACACB, VIP, KMT5C, SLC2A1, HMGCL, MAN2B1, TAP1, SLC26A11, DMD, BLOC1S5, UMOD, HPX, LEMD3, PGM3, CS, DLAT, NHLRC1, COG4, MANBA, SERPINC1, PLBD2,
GCKR, POMC, ENO3, PRKAB1, SMPD1, GNGT1, PEX5, SLC34A3, BMP15, TPCN2, FOXA2, SPTA1, SRSF4, B3GALT4, GSS, ACE, AFP, SLC26A7, ZFP64, GOT2, HBB, HBD, BGLAP, MSTN, GOT1,
SUOX, PGAP3, MB, TPT1, NSUN2, GLP1R, TPM3, OGDH, IL11RA, FETUB, TALDO1, LCMT2, VPS4B, ASL, NOX4, LAMP1, POFUT1, LAMA2, SLC25A37, GHRH, IDUA, GYPE, GBA1, SLC26A9, ADGRL1,
IGF2R, RPE, RBPMS, PFKFB2, UAP1, F2, NFU1, PDX1, UGT2B11, PKD2, UGT2B10, CTSS, PRKAA2, CHGA, TMPRSS15, PRMT6, MGP, ACAA2, UGT2B15, MATR3, AMPD3, CD79A, SLC25A20, PRAMEF20, KDELR1,
PCCB, SERPINA1, CARM1, ACP2, U2AF2, GPAA1, SEMA6A, TPM1, PPAT, GABRE, PTS, CAV3, MYH7, MIR130B, ABHD14A, ST6GALNAC1, SCP2, MYH6, ETFDH, LPL, PLEKHN1, MVK, CEL, THOP1, CAMP,
IVD, GSK3A, OR10A4, ATP2A1, MMUT, NDP, GAN, SPTB, CCNH, SRSF5, PRMT1, DCPS, YY1, CHIT1, ACADM, ABCA3, GALNS, TRAF3, ARL6IP5, SLC26A3, MYOT, TPH1, GK, CYGB, ATP11A,
APEH, FABP3, SCN1A, NHS, PTPN1, CSF3, PPT1, CCND3, GMDS, GLUL, HTN3, MFSD8, GLDC, NAGLU, AGA, PFKL, DPM3, SCGB2A1, TPSG1, MGAT4C, DUOX1, AMY1C, AMY1A, AMY1B, UGT2B4,
MAN2C1, RYBP, ATP6AP1, CUTA, UGT2B17, DUOX2, CANX, PNPO, IL6ST, FADS2, B4GALT1, FTCD, CP, PAK2, TPCN1, FUT8, VRK1, SHOC2, GCNT4, RORA, GNPAT, ATP6V0A2, MIR214, TBC1D4, LDB3,
OAT, GH2, ABCC11, ROBO2, ANO5, GCNT1, AMH, ATP12A, ATP4A, MGMT, SUCLG1, NPTXR, FLAD1, LDHAL6B, TKT, CKAP5, ADD3, UGDH, GAMT, HBE1, WRAP73, DLL1, IGF2, PEX1, SP1,
LAPTM4B, PTGDS, HTR1F, NPC1, SQSTM1, ADAMTSL1, ACO1, APOC3, KIF5B, IAPP, LDHAL6A, ENO2, HGS, ATP6V1B1, PNMT, DCN, SLC34A1, CKMT1A, ARF6, ABO, LRBA, AK1, GCNT2, PLCH2, AIM2,
FLNA, ABCC9, ABCC6, CKMT2, CLN5, NOTCH1, EPB41, POU1F1, TFEB, GATA1, ALG9, CKMT1B, UCN3, ABCC5, FLG, HSPA8, PSAT1, SCN2A, TCN2, ASAH1, INSM2, PGD, CDK2, LBR, CTSL,
PIGA, GATA6, MPV17, CNR2, MPO, MLX, PSAP, DACH1, GIP, ASPN, SEC23B, HEXD, SULT2B1, SEL1L, DPM2, FSHR, PRKD1, RAP1A, SLC7A9, CTSB, MEA1, NEB, HINT1, NAGA, CLCN1,
TMEM11, CRYZ, F7, ID3, ADH5, CKB, MECP2, SYP, UCP2, ABCC2, LDHC, CILK1, ABCC1, CNBP, IL11, CCL2, SLC26A2, LALBA, TRPC3, LATS1, CA7, CNR1, KIF21A, MBTPS1, STX8,
VLDLR, LDHB, SLC4A1, MARCHF7, PROS1, NT5E, UGT1A6, CDKN1C, PPARGC1B, SDF4, CYBA, HAS1, ARHGEF16, DLD, GSTA3, GSTA2, AKT2, GSTA4, ARSB, GNB1, GRP, GSTA1, HSH2D, FOS, BTNL2,
PGLS, FKRP, ROBO1, PNPLA6, FMR1, ANKRD11, CFP, SCG5, ABCB6, GJA8, TGFB1, GOT1L1, CRYBB2, GLS, CKM, KCNAB2, BMPR2, EMD, PAH, CLCNKB, GNE, APOB, ATP7A, IGHA2, SRSF1,
CD44, MTM1, RPIA, BEST1, PNMA2, SCN4A, APTX, RER1, SEPTIN5, KMT2B, SERPIND1, DBH, OCRL, DHCR7, PPARGC1A, IDH2, TNFRSF14, MGAT5, ROM1, CRHR2, SS18, SLC11A2, PTGDR, EMP1, YWHAQ,
KCNJ8, MTHFR, TOX, TSPO, NPC2, CSF1, ANPEP, CASR, SLC3A1, GJA4, ALAD, ANXA7, CTSA, CD163, IFITM2, DES, HRAS, SNAP23, AMELY, FHIT, LGALS7, CCNA2, SLC35A2, HPRT1, MYLK,
XDH, HLA-DQB1, GCLC, BGN, CYP2D7, ACKR1, TNFSF13B, MRC1, CALCA, SLC5A8, CYP2D6, SSTR1
